Disease: Combined immunodeficiency due to STK4 deficiency
Species: Homo sapiens
Database: Orphanet rare diseases and associated genes
Description: A rare, genetic, combined T and B cell immunodeficiency characterized by T- and B-cell lymphopenia, hypergammaglobulinemia and intermittent neutropenia. It presents with recurrent opportunistic viral, bacterial and fungal infections involving skin (cutaneous papillomatosis, molluscum contagiosum, skin abscesses, mucocutaneous candidiasis), upper and lower respiratory tract or septicemia. Other clinical features include autoimmune manifestations (autoimmune hemolytic anemia) and congenital heart defects (atrial septal defects, patent foramen ovale, mitral, triscupid and pulmonary valve insufficiency).
Identifier: ORPHA:314689
Parent terms: is a Combined immunodeficiency with low B cells and hypogammaglobulinemia; is a Combined immunodeficiency with low CD4 and normal CD8

Associated genes (1):
- STK4 (serine/threonine kinase 4): disease-causing germline mutation(s), PMID:22294732 PMID:22174160
